Organism: Homo sapiens
Source: Gene Ontology annotations
Aspect: molecular function
Further genes annotated only to more specific terms: 1545
Evidence codes: IBA biological aspect of ancestor; IDA direct assay; IEA electronic annotation; IMP mutant phenotype; IPI physical interaction; ISS sequence or structural similarity; NAS non-traceable author statement; TAS traceable author statement

Genes annotated directly (72):
- AIM2 (absent in melanoma 2): enables, IDA PMID:19158675; IDA PMID:26197926; IDA PMID:26583071; IDA PMID:29440442; 3 more
- APTX (aprataxin): enables, IDA PMID:16547001; IDA PMID:17276982
- BANF1 (barrier to autointegration nuclear assembly factor 1): enables, IDA PMID:28841419; IDA PMID:32792394
- BRCA2 (BRCA2 DNA repair associated): enables, IDA PMID:37499663
- CENPS (centromere protein S): contributes to, IDA PMID:20347428
- CENPX (centromere protein X): contributes to, IDA PMID:20347428
- CGAS (cyclic GMP-AMP synthase): enables, IDA PMID:24077100; IDA PMID:28363908; IDA PMID:29937271; IDA PMID:30007416; 12 more
- CGGBP1 (CGG triplet repeat binding protein 1): enables, IDA PMID:31547883; IEA
- CRY1 (cryptochrome circadian regulator 1): enables, IDA PMID:9801304; IEA
- DDX11 (DEAD/H-box helicase 11): enables, IDA PMID:9013641
- DDX60 (DExD/H-box helicase 60): enables, IDA PMID:21791617
- DHX35 (DEAH-box helicase 35): enables, IDA PMID:39037956
- DHX9 (DExH-box helicase 9): enables, IDA PMID:12711669; IDA PMID:9111062
- EGFR (epidermal growth factor receptor): enables, NAS PMID:6325948
- ERCC5 (ERCC excision repair 5, endonuclease): enables, IDA PMID:12644470; IDA PMID:8090225
- FBH1 (F-box DNA helicase 1): enables, IDA PMID:23393192
- FEN1 (flap structure-specific endonuclease 1): enables, TAS PMID:8131753
- H1-0 (H1.0 linker histone): enables, IBA; IEA
- HLF (HLF transcription factor, PAR bZIP family member): enables, TAS PMID:1386162
- HMGB3 (high mobility group box 3): enables, ISS
- HNRNPDL (heterogeneous nuclear ribonucleoprotein D like): enables, IDA PMID:9538234
- HNRNPU (heterogeneous nuclear ribonucleoprotein U): enables, IDA PMID:8068679; IDA PMID:8174554
- IFI16 (interferon gamma inducible protein 16): enables, IDA PMID:30104205; IDA PMID:7536752; IBA
- IFIT5 (interferon induced protein with tetratricopeptide repeats 5): enables, IDA PMID:23774268
- KIN (Kin17 DNA and RNA binding protein): enables, ISS; IBA; IEA
- MAPT (microtubule associated protein tau): enables, TAS PMID:28386764
- MEN1 (menin 1): enables, IDA PMID:15331604
- MRE11 (MRE11 double strand break repair nuclease): enables, TAS PMID:10802669
- MSH2 (mutS homolog 2): contributes to, IDA PMID:11809883; IBA
- MSH4 (mutS homolog 4): contributes to, IBA
- MSH5 (mutS homolog 5): contributes to, IBA
- MSH6 (mutS homolog 6): contributes to, IDA PMID:11809883; IBA
- MTERF1 (mitochondrial transcription termination factor 1): enables, IDA PMID:20550934; TAS PMID:9118945
- NKX2-8 (NK2 homeobox 8): enables, IDA PMID:9446603
- NLRP1 (NLR family pyrin domain containing 1): enables, IDA PMID:33243852
- NTHL1 (nth like DNA glycosylase 1): enables, IDA PMID:15358233
- NUCKS1 (nuclear casein kinase and cyclin dependent kinase substrate 1): enables, IDA PMID:26323318; IBA
- PCID2 (PCI domain containing 2): enables, IEA; IBA
- PIN4 (peptidylprolyl cis/trans isomerase, NIMA-interacting 4): enables, IDA PMID:17875217
- PNKP (polynucleotide kinase 3'-phosphatase): enables, TAS PMID:10446193
- POLG2 (DNA polymerase gamma 2, accessory subunit): enables, IDA PMID:10608893; IDA PMID:26123486
- POLR3F (RNA polymerase III subunit F): enables, IDA PMID:21358628
- PPARG (peroxisome proliferator activated receptor gamma): enables, IMP PMID:19043829
- PQBP1 (polyglutamine binding protein 1): enables, IDA PMID:26046437
- PRKDC (protein kinase, DNA-activated, catalytic subunit): enables, IDA PMID:22504299; IEA
- RAD51 (RAD51 recombinase): enables, IMP PMID:26681308; IDA PMID:7988572; IEA; IBA
- RAD51AP1 (RAD51 associated protein 1): enables, IDA PMID:17996711; IDA PMID:26323318; IDA PMID:9396801; TAS PMID:9396801; 1 more
- RAD51B (RAD51 paralog B): enables, IDA PMID:12441335; IBA
- RBMS1 (RNA binding motif single stranded interacting protein 1): enables, NAS PMID:7838710
- REXO4 (RNA exonuclease 4): enables, IDA PMID:21602889
- RXRA (retinoid X receptor alpha): enables, IMP PMID:19043829
- SAFB (scaffold attachment factor B): enables, TAS PMID:1324173
- SARM1 (sterile alpha and TIR motif containing 1): enables, IDA PMID:41138726
- SATB1 (SATB homeobox 1): enables, TAS PMID:1505028
- SETMAR (SET and mariner transposase domain methyltransferase): enables, IMP PMID:24573677; IBA
- SP1 (Sp1 transcription factor): enables, IDA PMID:20371611; IEA
- SPRTN (SprT-like N-terminal domain): enables, IDA PMID:27852435; IDA PMID:27871365; IDA PMID:27871366; IDA PMID:32649882
- STAT1 (signal transducer and activator of transcription 1): enables, IDA PMID:9630226
- SUB1 (SUB1 regulator of transcription): enables, IMP PMID:16605275; IEA
- SYCP1 (synaptonemal complex protein 1): enables, IDA PMID:29915389; IBA
- TARDBP (TAR DNA binding protein): enables, IDA PMID:7745706; IEA
- TDG (thymine DNA glycosylase): enables, IDA PMID:11889051; IDA PMID:18512959; IDA PMID:22327402
- TDP1 (tyrosyl-DNA phosphodiesterase 1): enables, IDA PMID:15811850; IBA
- TOP1 (DNA topoisomerase I): enables, IMP PMID:8631794
- WDR48 (WD repeat domain 48): enables, IDA PMID:27239033
- WHR1 (winged helix repair factor 1): enables, IDA PMID:38252411; IDA PMID:38890355; IBA
- XRCC5 (X-ray repair cross complementing 5): contributes to, IBA | enables, TAS PMID:7957065
- XRCC6 (X-ray repair cross complementing 6): contributes to, IBA; IEA | enables, IEA
- YBX1 (Y-box binding protein 1): enables, TAS PMID:1738588
- ZCCHC3 (zinc finger CCHC-type containing 3): enables, IDA PMID:30135424; IEA; IBA
- ZMYND11 (zinc finger MYND-type containing 11): enables, IDA PMID:24675531
- ZNF638 (zinc finger protein 638): enables, TAS PMID:8647861

Genes annotated directly: enables, IEA (47):
- TEF (TEF transcription factor, PAR bZIP family member)
- DMRT1 (doublesex and mab-3 related transcription factor 1)
- TREX1 (three prime repair exonuclease 1)
- FOS (Fos proto-oncogene, AP-1 transcription factor subunit)
- ARID4A (AT-rich interaction domain 4A)
- DMRTB1 (DMRT like family B with proline rich C-terminal 1)
- RIGI (RNA sensor RIG-I)
- ZMPSTE24 (zinc metallopeptidase STE24)
- NR5A2 (nuclear receptor subfamily 5 group A member 2)
- LSM14A (LSM14A mRNA processing body assembly factor)
- GLI1 (GLI family zinc finger 1)
- JUN (Jun proto-oncogene, AP-1 transcription factor subunit)
- GLI2 (GLI family zinc finger 2)
- JUNB (JunB proto-oncogene, AP-1 transcription factor subunit)
- ASCL1 (achaete-scute family bHLH transcription factor 1)
- CDX2 (caudal type homeobox 2)
- ZNF732 (zinc finger protein 732)
- ELK1 (ETS transcription factor ELK1)
- HES2 (hes family bHLH transcription factor 2)
- AKAP8 (A-kinase anchoring protein 8)
- FEV (FEV transcription factor, ETS family member)
- ZNF727 (zinc finger protein 727)
- FOSB (FosB proto-oncogene, AP-1 transcription factor subunit)
- PURA (purine rich element binding protein A)
- SP3 (Sp3 transcription factor)
- MCM10 (minichromosome maintenance 10 replication initiation factor)
- DMRTA2 (DMRT like family A2)
- ZNF547 (zinc finger protein 547)
- NR4A1 (nuclear receptor subfamily 4 group A member 1)
- JUND (JunD proto-oncogene, AP-1 transcription factor subunit)
- DMRTC2 (DMRT like family C2)
- SMAD3 (SMAD family member 3)
- TP63 (tumor protein p63)
- KLF4 (KLF transcription factor 4)
- LMNB1 (lamin B1)
- DMRT3 (doublesex and mab-3 related transcription factor 3)
- GLI3 (GLI family zinc finger 3)
- DMRTA1 (DMRT like family A1)
- ZBTB16 (zinc finger and BTB domain containing 16)
- RFC1 (replication factor C subunit 1)
- NEUROG3 (neurogenin 3)
- USF1 (upstream transcription factor 1)
- PURB (purine rich element binding protein B)
- HNF1A (HNF1 homeobox A)
- PAX4 (paired box 4)
- DMRT2 (doublesex and mab-3 related transcription factor 2)
- MND1 (meiotic nuclear divisions 1)

Genes annotated directly: enables, IBA (17):
CAMTA1 CAMTA2 DMC1 H1-1 H1-10 H1-2 H1-3 H1-4 H1-5 H1-6 H1-7 H1-8 H1-9P MNDA PSMC3IP PYHIN1 SMC3

Genes annotated directly: enables, ISS; IEA (4):
HMGB1, SMAD2, NEIL3, HMGB2

Shown not to apply (2):
- C19orf33 (chromosome 19 open reading frame 33): enables, IDA PMID:11080599
- PARK7 (Parkinsonism associated deglycase): enables, IDA PMID:22683601

Complexes and other annotated entities (41):
- AIM2 inflammasome: enables, NAS PMID:19158676
- Brain-specific SWI/SNF ATP-dependent chromatin remodeling complex, ARID1A-SMARCA2 variant: enables, NAS PMID:10078207
- Brain-specific SWI/SNF ATP-dependent chromatin remodeling complex, ARID1A-SMARCA4 variant: enables, NAS PMID:10078207
- Brain-specific SWI/SNF ATP-dependent chromatin remodeling complex, ARID1B-SMARCA2 variant: enables, NAS PMID:10078207
- Brain-specific SWI/SNF ATP-dependent chromatin remodeling complex, ARID1B-SMARCA4 variant: enables, NAS PMID:10078207
- DNA polymerase delta complex: enables, IDA PMID:20334433
- DNA polymerase epsilon complex: enables, IDA PMID:33051204
- DNA-dependent protein kinase complex: enables, IDA PMID:28840859
- Embryonic stem cell-specific SWI/SNF ATP-dependent chromatin remodeling complex: enables, NAS PMID:25066234
- General transcription factor TFIIE complex: enables, IPI PMID:27639436
- HOP2-MND1 recombination assembly factor complex: enables, IPI PMID:16407260
- Kinetochore CCAN complex: enables, IPI PMID:36085283
- Ku70:Ku80 complex: enables, IPI PMID:11493912
- Muscle cell-specific SWI/SNF ATP-dependent chromatin remodeling complex, ACTL6A-ARID1A-SMARCA2 variant: enables, NAS PMID:10078207
- Muscle cell-specific SWI/SNF ATP-dependent chromatin remodeling complex, ACTL6A-ARID1A-SMARCA4 variant: enables, NAS PMID:10078207
- Muscle cell-specific SWI/SNF ATP-dependent chromatin remodeling complex, ACTL6A-ARID1B-SMARCA2 variant: enables, NAS PMID:10078207
- Muscle cell-specific SWI/SNF ATP-dependent chromatin remodeling complex, ACTL6A-ARID1B-SMARCA4 variant: enables, NAS PMID:10078207
- Muscle cell-specific SWI/SNF ATP-dependent chromatin remodeling complex, ACTL6B-ARID1A-SMARCA2 variant: enables, NAS PMID:10078207
- Muscle cell-specific SWI/SNF ATP-dependent chromatin remodeling complex, ACTL6B-ARID1A-SMARCA4 variant: enables, NAS PMID:10078207
- Muscle cell-specific SWI/SNF ATP-dependent chromatin remodeling complex, ACTL6B-ARID1B-SMARCA2 variant: enables, NAS PMID:10078207
- Muscle cell-specific SWI/SNF ATP-dependent chromatin remodeling complex, ACTL6B-ARID1B-SMARCA4 variant: enables, NAS PMID:10078207
- Neural progenitor-specific SWI/SNF ATP-dependent chromatin remodeling complex, ARID1A-SMARCA2 variant: enables, NAS PMID:10078207
- Neural progenitor-specific SWI/SNF ATP-dependent chromatin remodeling complex, ARID1A-SMARCA4 variant: enables, NAS PMID:10078207
- Neural progenitor-specific SWI/SNF ATP-dependent chromatin remodeling complex, ARID1B-SMARCA2 variant: enables, NAS PMID:10078207
- Neural progenitor-specific SWI/SNF ATP-dependent chromatin remodeling complex, ARID1B-SMARCA4 variant: enables, NAS PMID:10078207
- Neuron-specific SWI/SNF ATP-dependent chromatin remodeling complex, ARID1A-SMARCA2 variant: enables, NAS PMID:10078207
- Neuron-specific SWI/SNF ATP-dependent chromatin remodeling complex, ARID1A-SMARCA4 variant: enables, NAS PMID:10078207
- Neuron-specific SWI/SNF ATP-dependent chromatin remodeling complex, ARID1B-SMARCA2 variant: enables, NAS PMID:10078207
- Neuron-specific SWI/SNF ATP-dependent chromatin remodeling complex, ARID1B-SMARCA4 variant: enables, NAS PMID:10078207
- Polybromo-associated SWI/SNF ATP-dependent chromatin remodeling complex, ACTL6A variant: enables, NAS PMID:25066234
- Polybromo-associated SWI/SNF ATP-dependent chromatin remodeling complex, ACTL6B variant: enables, NAS PMID:25066234
- SMAD1-SMAD4 complex: enables, IDA PMID:9389648
- SMAD2-SMAD3-SMAD4 complex: enables, NAS PMID:35359452
- SWI/SNF ATP-dependent chromatin remodeling complex, ACTL6A-ARID1A-SMARCA2 variant: enables, NAS PMID:10078207
- SWI/SNF ATP-dependent chromatin remodeling complex, ACTL6A-ARID1A-SMARCA4 variant: enables, NAS PMID:10078207
- SWI/SNF ATP-dependent chromatin remodeling complex, ACTL6A-ARID1B-SMARCA2 variant: enables, NAS PMID:10078207
- SWI/SNF ATP-dependent chromatin remodeling complex, ACTL6A-ARID1B-SMARCA4 variant: enables, NAS PMID:10078207
- SWI/SNF ATP-dependent chromatin remodeling complex, ACTL6B-ARID1A-SMARCA2 variant: enables, NAS PMID:10078207
- SWI/SNF ATP-dependent chromatin remodeling complex, ACTL6B-ARID1A-SMARCA4 variant: enables, NAS PMID:10078207
- SWI/SNF ATP-dependent chromatin remodeling complex, ACTL6B-ARID1B-SMARCA2 variant: enables, NAS PMID:10078207
- SWI/SNF ATP-dependent chromatin remodeling complex, ACTL6B-ARID1B-SMARCA4 variant: enables, NAS PMID:10078207

GO term: double-stranded DNA binding
Binding to double-stranded DNA.
Identifier: GO:0003690
Synonyms: dsDNA binding
Parent terms: is a DNA binding
Child terms with annotated genes: double-stranded telomeric DNA binding (9); left-handed Z-DNA binding (1); double-stranded methylated DNA binding (6); mismatched DNA binding (14); hemi-methylated DNA-binding (4); supercoiled DNA binding (5); DNA-DNA tethering activity (10); sequence-specific double-stranded DNA binding (1585)
